Organism: Homo sapiens
Source: miEAA, miRWalk GO mature

microRNAs (13):
- hsa-let-7b-5p
- hsa-let-7e-5p
- hsa-miR-10b-5p
- hsa-miR-1260b
- hsa-miR-181a-5p
- hsa-miR-19b-3p
- hsa-miR-26b-5p
- hsa-miR-335-5p
- hsa-miR-484
- hsa-miR-590-3p
- hsa-miR-615-3p
- hsa-miR-877-3p
- hsa-miR-92a-3p

microRNA set: GO0061072 iris morphogenesis
